Pseudomonas amygdali pv. tabaci: curated Gene Ontology annotations
Source: UniProt-GOA
Evidence codes: IPI physical interaction

protein binding (molecular function, GO:0005515)
- avrPphE (Type III effector HopX1): enables, IPI with UniProtKB:Q9LDU5 PMID:24558350
